Organism: Xenopus tropicalis
Source: Alliance of Genome Resources disease annotations
Evidence codes: IEA electronic annotation

Associated genes (8):
- thy1 (Thy-1 cell surface antigen): marker via orthology, IEA based on Thy1 (Rno)
- vegfa (vascular endothelial growth factor A): marker via orthology, IEA based on Vegfa (Rno)
- ngb (neuroglobin): marker via orthology, IEA based on Ngb (Rno)
- vegfb (vascular endothelial growth factor B): marker via orthology, IEA based on Vegfa (Rno)
- hmox1 (heme oxygenase 1): marker via orthology, IEA based on Hmox1 (Rno)
- hif1a (hypoxia inducible factor 1 subunit alpha): marker via orthology, IEA based on Hif1a (Rno)
- ptger4 (prostaglandin E receptor 4): marker via orthology, IEA based on Ptger4 (Rno)
- mmp9.2 (matrix metallopeptidase 9 gene 2): marker via orthology, IEA based on Mmp9 (Rno)

Disease: retinal ischemia
An ischemia that is characterized by restriction in blood supply to the retina.
Identifier: DOID:12510
Parent terms: is a retinal vascular disease; is a ischemia
